ENTPD3-AS1
Homo sapiens, Enrichr library lncHUB lncRNA Co-Expression

Set type: genes whose expression correlates most with the named gene across public RNA-seq samples
Resource: https://amp.pharm.mssm.edu/lnchub/

Genes (100):
ABHD14B ACAA1 ACBD4 ALKBH7 ARIH2OS ATOX1 ATP5ME BLOC1S1 C16orf86 C1orf50 CCDC142 CCS CDPF1 CHCHD5 CLDND2 COA3 COPRS COX14 DCXR DDT DDTL DGCR6L DHRS12 DHRS4L2 DLEC1
DNAJC30 DPM3 ECI1 EIF4EBP3 ELP6 EMC3 ENDOG ETFB FDX2 FIS1 FMC1 GAMT GATD3B HDDC3 HEXIM2 HINT2 HMGCL HSCB HSD17B8 IDNK LAMTOR2 LAMTOR4 LSMEM2 MED11 MGMT
MICOS13 MMAB MRPL24 MRPL27 MRPL40 MRPL46 MRPL53 MRPL54 MSRB2 MYL5 NAA38 NDUFA13 NDUFA2 NDUFAF8 NDUFB1 NDUFB10 NPRL2 NSMCE1 OCEL1 OXSM PCYT2 PET100 PEX11G PEX39 PMVK
PRADC1 SAT2 SCRN2 SDHAF1 SDSL SMDT1 SMIM11 SMIM11B SPATA24 STX8 SURF1 SWI5 TACO1 TEX264 TMEM219 TMEM256 TMEM42 TZMP1 UQCC5 UQCR11 UQCRQ YBEY ZFAND2B ZMAT5 ZNHIT1
